proton motive force-driven ATP synthesis
Xenopus tropicalis, Gene Ontology annotations

The chemical reactions and pathways resulting in the formation of ATP driven by transport of protons across a membrane to generate an electrochemical gradient (proton-motive force).

Identifier: GO:0015986
Parent terms: is a ATP biosynthetic process
Child terms with annotated genes: proton motive force-driven mitochondrial ATP synthesis (5)
Aspect: biological process
Evidence codes: IBA biological aspect of ancestor; IEA electronic annotation

Genes annotated directly (1):
- ATP6 (ATP synthase F0 subunit 6): involved in, IBA

Genes annotated directly: acts upstream of or within, IEA (8):
- atp5f1b (ATP synthase F1 subunit beta)
- atp5f1e (ATP synthase F1 subunit epsilon)
- atp5me (ATP synthase membrane subunit e)
- atp5mg (ATP synthase membrane subunit g)
- atp5pf (ATP synthase peripheral stalk subunit F6)
- atp5po (ATP synthase peripheral stalk subunit OSCP)
- mt-atp6
- mt-atp8

Genes annotated directly: acts upstream of or within, IEA | involved in, IBA (7):
- atp5f1a (ATP synthase F1 subunit alpha)
- atp5f1c (ATP synthase F1 subunit gamma)
- atp5f1d (ATP synthase F1 subunit delta)
- atp5mc2 (ATP synthase membrane subunit c locus 2)
- atp5mc3 (ATP synthase membrane subunit c locus 3)
- atp5pb (ATP synthase peripheral stalk-membrane subunit b)
- atp5pd (ATP synthase peripheral stalk subunit d)

Further genes annotated to more specific terms (2):
mtnap1, atp5mf
